Organism: Danio rerio
Source: Alliance of Genome Resources disease annotations
Evidence codes: IEA electronic annotation

Associated genes (3):
- ptpn11b (protein tyrosine phosphatase non-receptor type 11b): implicated via orthology, IEA based on PTPN11 (Hsa)
- ptpn11a (protein tyrosine phosphatase non-receptor type 11a): implicated via orthology, IEA based on PTPN11 (Hsa), Ptpn11 (Mmu)
- kras (KRas proto-oncogene, GTPase): implicated via orthology, IEA based on KRAS (Hsa)

Further genes annotated to more specific terms (3):
braf, raf1a, raf1b

Disease: Noonan syndrome with multiple lentigines
A RASopathy that is characterized by autosomal dominant inheritance of brown skin spots called lentigines that are similar to freckles, heart defects, widely spaced eyes a sunken chest or protruding chest and short stature.
Identifier: DOID:14291
Synonyms: Capute-Rimoin-Konigsmark-Esterly-Richardson syndrome; Cardiocutaneous syndrome; cardio cutaneous syndrome; cardio-cutaneous syndromes; Cardiomyopathic Lentiginoses; Cardiomyopathic Lentiginosis
Parent terms: is a autosomal dominant disease; is a RASopathy; is a congenital heart disease; is a syndrome; is a pulmonary valve stenosis; is a Lentigo; is a Multiple Abnormalities; is a Craniofacial Abnormalities
Child terms with annotated genes: Noonan syndrome with multiple lentigines 1 (2); Noonan syndrome with multiple lentigines 2 (2); Noonan syndrome with multiple lentigines 3 (1)
